GO term: dystroglycan complex
Species: Homo sapiens
Database: Gene Ontology annotations
Description: A protein complex that includes alpha- and beta-dystroglycan, which are alternative products of the same gene; the laminin-binding component of the dystrophin-associated glycoprotein complex, providing a link between the subsarcolemmal cytoskeleton (in muscle cells) and the extracellular matrix. Alpha-dystroglycan is an extracellular protein binding to alpha-laminin and to beta-dystroglycan; beta-dystroglycan is a transmembrane protein which binds alpha-dystroglycan and dystrophin.
Identifier: GO:0016011
Parent terms: is a plasma membrane protein complex; part of dystrophin-associated glycoprotein complex
Child terms with annotated genes: sarcoglycan complex (6)
Aspect: cellular component
Evidence codes: IBA biological aspect of ancestor; IEA electronic annotation

Genes annotated directly (1):
- DAG1 (dystroglycan 1): part of, IBA; IEA

Genes annotated directly: part of, IEA (4):
SGCB, SGCD, SGCG, SGCA

Further genes annotated to more specific terms (2):
- SGCE (sarcoglycan epsilon)
- SGCZ (sarcoglycan zeta)
